Organism: Homo sapiens
Source: Enrichr library BioPlex 2017
Set type: proteins that physically interact with the named protein or belong to its complex
Resource: http://bioplex.hms.harvard.edu/

Genes (52):
KIAA2013, SIDT2, SLC47A1, EIF2AK3, PLPPR3, DNAJC18, SLC27A3, SGCB, TYW1, ST7L, ENTREP3, CISD2, SLC12A4, APOL2, ATF6B, PKD2, PRXL2A, TMEM39A, ERGIC2, EXTL3, POMT2, SQLE, EDA, ABCA3, BNIP1,
SEC11C, ERGIC3, LTAP1, SREBF2, ALG9, PDZD8, SPPL2B, ATG9A, BTN2A2, ST7, OCA2, ABCC10, WLS, DHRS7, LCLAT1, CCPG1, GPRC5B, TPST2, CNNM1, TMTC3, MFAP3, SPPL3, TMPPE, FAM8A1, DPY19L4,
TMBIM6, TUSC3

Set: CHRND
